Gene list: KYSE150
Species: Homo sapiens
Database: Harmonizome dataset CCLE Cell Line Gene Mutation Profiles
Description: Human esophageal squamous cell carcinoma cell line; established from the poorly differentiated esophageal squamous cell carcinoma resected from upper (cervical) esophagus of a 49-year-old Japanese woman after receiving radiotherapy. (BRENDA Tissue and Enzyme Source Ontology, BTO_0002427)
Set type: cell line
Association: gene-cell line associations by mutation of gene in cell line
Measurement: gene mutation by hybrid capture sequencing

Genes (143):
ACACA, ACACB, ADAM28, ADAMTS19, ADGRG4, AGAP2, ALPK1, ALPK2, APC, ATR, AURKC, AXIN2, BMP4, CACNB2, CASP8, CBFA2T3, CD40, CDH11, CDK11B, CDK13, CDK14, CEP43, CLTCL1, CNTN5, COL3A1,
CSMD3, CSNK1D, CTBP2, DAPK1, DDR2, DIP2C, DST, EDNRA, EEF1D, ELN, EML4, ERBB3, ERN2, FAS, FGR, FLI1, FLT1, FMN2, FN1, FUS, GCK, GCNT2, GRIA3, HDAC6, HERC2,
HIF1A, HNF1A, HOXD10, HSP90B1, ILK, ITPR2, LATS1, LRP1B, LRP6, LRRK1, LRRK2, MAF, MAML3, MAP3K1, MAP3K14, MAP3K19, MAP3K4, MAPK10, MAPK14, MAPKBP1, MARK2, MERTK, MKRN3, MYH1, MYH9,
MYLK, MYO3B, NCAM1, NEK3, NFIA, NLRP10, NPAT, NR1H2, NR4A3, NRBP1, NSD1, NSD2, OBSCN, OLFM4, PAK3, PAPPA, PAX3, PCDH15, PDE4DIP, PDGFRA, PGGT1B, PIK3C2A, PLD1, PLEKHA5, PMS1,
PPP1R3A, PRG4, PRKCI, PRKDC, PTPN1, RAC1, RAPGEF2, RECQL4, RIF1, RIMS2, RIPK3, ROBO2, SACS, SEMA5B, SLK, SMG1, SNX19, SPTAN1, SS18L1, STK25, STK31, STYK1, SUZ12, TAF1, TAF1L,
TEC, TEK, TG, TLK1, TMEM123, TP53, TPR, TRIM28, TRIM42, TRPS1, TRRAP, TTN, UBR5, URB2, VEGFC, VPS13B, WNK2, ZFYVE9
